Organism: Canis lupus familiaris
Source: Gene Ontology annotations
Aspect: cellular component
Evidence codes: IBA biological aspect of ancestor; IEA electronic annotation

Genes annotated directly (3):
- CLCF1 (cardiotrophin like cytokine factor 1): part of, IEA
- A0A8I3PIW2: part of, IEA
- CRLF1 (cytokine receptor like factor 1): part of, IBA; IEA

GO term: CRLF-CLCF1 complex
A heterodimeric protein complex that is composed of cardiotrophin-like cytokine factor 1 (product of the CLCF1 gene) and cytokine receptor-like factor 1 (product of the CRLF gene) and is secreted into the extracellular space. The CRLF-CLCF1 complex is a ligand for the ciliary neurotrophic factor (CNTF) receptor complex.
Identifier: GO:0097058
Parent terms: is a extracellular protein-containing complex
